Organism: Homo sapiens
Source: Enrichr library Rare Diseases AutoRIF ARCHS4 Predictions
Set type: genes associated with a disease
Resource: https://amp.pharm.mssm.edu/geneshot/

Genes (200):
ACOD1 ACSL1 ACSM5 ADGRE2 ADH1A ADORA2A AFM AGXT ALB AMPD3 ANGPTL3 AOAH APOA5 APOH ARG1 ASGR2 BCL3 C1QC C2 C3P1 C4A C4BPA C6 C8A C8B
C9 CCL3 CCL3L3 CCR1 CCR5 CCRL2 CD163 CD274 CD302 CD4 CD40 CD68 CEBPB CFB CFHR2 CFHR3 CFHR4 CFHR5 CH507-9B2.1 CMPK2 CPB2 CREG1 CSF1R CTSS CTSZ
CXCL3 CYP2C8 CYP2C9 CYP2E1 CYP4A11 CYTH1 DHX58 DPYS EHD1 EMILIN2 F11 F2 F9 FCGRT FFAR3 FGA FGB FGL1 FLVCR2 FTCD FTL GAA GBP1 GBP2 GPR132
GPR84 GRAMD1A GRN GYS2 HAO1 HCK HELZ2 HPR HPX HSD17B6 ICAM1 IER3 IFIT2 IFIT3 IL10 IL10RA IL15RA IL1B IL1RN IL27 IRAK2 IRF5 IRF7 ITIH1 ITIH4
KMO LACTB LAP3 LAPTM5 LCP2 LGALS9 LILRB1 LILRB2 LILRB4 LILRB5 LITAF LRG1 MAN2B1 MAT1A MBL2 MGAT1 MMP19 MSC MTND4P20 MX2 MYO1G MYO9B NEURL3 NFKB1 NFKB2
NFKBIE NINJ1 NIPAL4 NOD2 NPL OAS2 OASL OGFR ORM1 ORM2 OSCAR PAH PARP10 PARP12 PARP14 PFKFB3 PIK3AP1 PIK3R5 PILRA PIM3 PLAUR PLG PRKCD PROC PSAP
PTGS2 RAB7B RELB RHBDF2 RNF19B RP5-966M1.6 RSAD2 SBNO2 SDS SERPINA1 SERPINB2 SHFL SIGLEC1 SIGLEC9 SIRPA SLAMF1 SLAMF7 SLC15A3 SLC22A1 SLC25A47 SLC2A2 SLC2A6 SLCO1B1 SLCO2B1 SOCS1
SOCS3 SOD2 SPHK1 SQOR SRC STAB1 STAT5A STX11 TAP1 TDO2 TICAM1 TLR2 TNFAIP2 TNFAIP8 TNFRSF14 TNFRSF1B TNIP1 TOM1 TRAF1 TRIM25 TYMP UGT1A4 UNC93B1 XXBAC-BPG116M5.17 ZC3H12A

Gene list: Systemic necrotizing angitis
